Organism: Macaca mulatta
Source: Gene Ontology annotations
Aspect: biological process
Evidence codes: IEA electronic annotation

Genes annotated directly (1):
- MAT1A (methionine adenosyltransferase 1A): involved in, IEA

GO term: L-methionine catabolic process
The chemical reactions and pathways resulting in the breakdown of L-methionine.
Identifier: GO:0009087
Synonyms: methionine breakdown; methionine catabolism; methionine degradation
Parent terms: is a sulfur amino acid catabolic process; is a L-methionine metabolic process; is a amino acid catabolic process; is a proteinogenic amino acid catabolic process
